NACC2 (NACC family member 2)
Homo sapiens, ChEA3 tissue library, colon

Content: genes co-expressed with the factor in samples of this tissue

Co-expressed genes (300):
DIP2C, NCS1, FBXO30, HDAC4, MTCL1, ATP2B4, MXRA7, CAP2, AHNAK2, LRCH2, CACNA1H, RNF150, CDON, FLNC, ZCCHC24, MICALL1, TNS1, TEAD1, SAMD4A, MAB21L2, ROR2, PALLD, PRDM6, AC013461.1, NT5DC3,
KANK2, ADARB1, CBX6, DDR2, CORO1C, ZNF106, TLN1, MSRB3, LONRF2, TACR2, DIXDC1, SVIL, JCAD, TMEM245, ARHGAP10, NPTX1, PDZRN3, NIBAN1, SORBS1, FERMT2, ZBTB47, PBX3, FLNA, SHISAL1, PRNP,
AMOTL1, PRUNE2, PKD2, PTGIS, CAMSAP2, CAND2, SOX15, HSPB8, KCNMA1, TENT5B, TPM2, KCNH2, PGM5, MAPK4, CLIP4, ITGA7, IGSF9B, ZEB1, CFL2, TMTC2, CACNA1C, RBFOX2, CAVIN1, BAG2, SPEG,
CACNA2D1, SLC8A2, SMPX, PPP1R12A, SYDE2, FBXO32, CASQ2, FAT4, ATP1A2, RAB23, NOTCH2, AKT3, TAGLN, SYNM, HIPK3, VCL, MYOCD, LAMC1, HSPB7, PTGER3, CYP2U1, ACTG2, C2CD2, CNN1, PDZRN4,
SLMAP, MEIS2, MTSS2, CSPG4, THBS4, ZNF853, TBC1D1, WNT9A, MYLK, DPP6, ARHGEF17, BNC2, CCBE1, ZFP28, PCDH7, IRAG1, KLHL5, ADCY5, CAMK2G, SYNPO2, SRF, FILIP1, LMOD1, MRAS, PLPP7,
CRTAP, ENAH, FYCO1, MYL9, CHRM2, SOBP, SCN7A, DLG5, UBE2Q2, STON1, SETD7, DUSP3, SLIT2, JPH2, CHST3, CDS2, C22orf23, SETBP1, SSC5D, ITPR1, CSRP1, POPDC2, PRKCE, MAP1A, KCTD15,
PIK3CA, RASSF8, SOCS5, RBPMS, PARVA, STAC, PRELP, COPZ2, ITPKB, FBXO10, MTCL2, ESYT2, TPM1, TMOD1, TGFBR1, MYH11, SACK1D, PPP1R12B, CLASP1, SLC8A1, JMY, DISP1, KLHL29, GALNT17, KLHL42,
TWSG1, FZD7, BICD2, SMTN, LMO3, CCDC102A, PRDM11, YY1, ST3GAL3, PEG3, FNDC1, STX2, LRIG1, MAP4, ACTA2, FGFR1, DNAAF9, ZRANB1, FAM168B, DES, PLIN4, COPRS, XYLT1, RUSC2, TPST1,
DMD, PYGM, PTCHD1, PURA, SKI, RAI1, PCDHGB5, INPP5A, RANBP9, CPED1, PLCD4, NKIRAS1, MAMDC2, METTL24, SEMA4C, HACD1, NPTXR, PIP4K2B, LIMS2, SNX18, PCDHGB9P, PHLDA3, MICU3, TJP1, MOB1B,
NFIX, ABL1, GPRASP1, ZHX3, TGFB1I1, WWTR1, ARPP19, YAP1, CLMP, SCARA3, TMEM64, SPINDOC, ANO6, DYNC1LI1, FGF2, IGF1R, FAM13B, KATNAL1, RYR2, CSDC2, TNC, NUP153, MTURN, NEK7, IRF2BPL,
DMPK, MRGPRF, QRICH2, FAXC, SYNGR3, BOC, TRPC1, CELF1, CPXM2, MBNL1, MEIS1, LAMA5, ARHGEF26, KLHL26, PCDHGA7, PHF13, CLIP1, BPNT2, JAM3, HOXB4, MAF1, AMIGO2, DSTN, PLXNB3, HLF,
KLHDC8B, KCND1, PLN, CALD1, DPYSL2, RBPMS2, LZTS2, CAV1, RSF1, DLX2, UBE4B, HAND2, PDE5A, KPNA6, GNAZ, UBE2G1, YWHAG, NFIC, TRBV26OR9-2, SCRN1, C8orf58, PLEKHO1, ZFHX4, ATL3, GTF2A1L
